# Polycystins Mutation Effects in Cystic Kidney Disease

Organism: Homo sapiens
Source: Enrichr library Elsevier Pathway Collection
Set type: genes taking part in a curated pathway
Resource: http://www.transgene.ru/disease-pathways/

Genes (49):
- AKT1 (AKT serine/threonine kinase 1)
- ATF1 (activating transcription factor 1)
- AVP (arginine vasopressin)
- AVPR2 (arginine vasopressin receptor 2)
- BRAF (B-Raf proto-oncogene, serine/threonine kinase)
- CCND1 (cyclin D1)
- CDC42 (cell division cycle 42)
- CFTR (CF transmembrane conductance regulator)
- CREB1 (cAMP responsive element binding protein 1)
- DEPTOR (DEP domain containing MTOR interacting protein)
- EIF4E (eukaryotic translation initiation factor 4E)
- EIF4EBP1 (eukaryotic translation initiation factor 4E binding protein 1)
- FOS (Fos proto-oncogene, AP-1 transcription factor subunit)
- GNA12 (G protein subunit alpha 12)
- GNA13 (G protein subunit alpha 13)
- GNAQ (G protein subunit alpha q)
- GNAS (GNAS complex locus)
- GNB1 (G protein subunit beta 1)
- JAK2 (Janus kinase 2)
- JUN (Jun proto-oncogene, AP-1 transcription factor subunit)
- LAMTOR1 (late endosomal/lysosomal adaptor, MAPK and MTOR activator 1)
- LAMTOR3 (late endosomal/lysosomal adaptor, MAPK and MTOR activator 3)
- MAP2K1 (mitogen-activated protein kinase kinase 1)
- MAP2K2 (mitogen-activated protein kinase kinase 2)
- MAP2K4 (mitogen-activated protein kinase kinase 4)
- MAP3K1 (mitogen-activated protein kinase kinase kinase 1)
- MAP3K10 (mitogen-activated protein kinase kinase kinase 10)
- MAP3K11 (mitogen-activated protein kinase kinase kinase 11)
- MAP3K4 (mitogen-activated protein kinase kinase kinase 4)
- MAPK1 (mitogen-activated protein kinase 1)
- MAPK3 (mitogen-activated protein kinase 3)
- MAPK8 (mitogen-activated protein kinase 8)
- MTOR (mechanistic target of rapamycin kinase)
- MYC (MYC proto-oncogene, bHLH transcription factor)
- PDPK1 (3-phosphoinositide dependent protein kinase 1)
- PIK3CB (phosphatidylinositol-4,5-bisphosphate 3-kinase catalytic subunit beta)
- PKD1 (polycystin 1, transient receptor potential channel interacting)
- PKD2 (polycystin 2, transient receptor potential cation channel)
- RAF1 (Raf-1 proto-oncogene, serine/threonine kinase)
- RAP1A (RAP1A, member of RAS oncogene family)
- RASGRF1 (Ras protein specific guanine nucleotide releasing factor 1)
- RGS7 (regulator of G protein signaling 7)
- RHEB (Ras homolog, mTORC1 binding)
- RPS6KB1 (ribosomal protein S6 kinase B1)
- RPTOR (regulatory associated protein of MTOR complex 1)
- STAT1 (signal transducer and activator of transcription 1)
- STAT3 (signal transducer and activator of transcription 3)
- TSC1 (TSC complex subunit 1)
- TSC2 (TSC complex subunit 2)
